cell proliferation increased
Caenorhabditis elegans, WormBase phenotype annotations

The processes governing the expansion of cell populations are altered compared to control animals, such that cell populations are increased.

Identifier: WBPhenotype:0000172
Parent terms: is a cell proliferation variant

Genes whose perturbation gives this phenotype (103):
- snu-66 (SNU66/SART1 family protein): (RNAi) WBPaper00032287
- snr-5 (putative small nuclear ribonucleoprotein F): (RNAi) WBPaper00032287
- prp-40 (Pre-mRNA-processing factor 40 homolog B;WW domain-containing protein ZK1098.1): (RNAi) WBPaper00032287
- skr-2 (Skp1-related protein): (RNAi) WBPaper00005129; (RNAi) WBPaper00046178
- mog-2 (putative U2 small nuclear ribonucleoprotein A'): (RNAi) WBPaper00032287
- emb-4 (AAA_12 domain-containing protein;DNA2/NAM7 helicase-like C-terminal domain-containing protein;Intron-binding protein aquarius): (RNAi) WBPaper00032287
- prp-6 (Pre-mRNA-processing factor 6): (RNAi) WBPaper00032287
- prp-3 (U4/U6 small nuclear ribonucleoprotein Prp3): (RNAi) WBPaper00032287
- syf-3 (Pre-mRNA-splicing factor Syf1/CRNKL1-like C-terminal HAT-repeats domain-containing protein): (RNAi) WBPaper00032287
- rnp-5 (RRM domain-containing protein): (RNAi) WBPaper00032287
- egl-46 (Transcription factor egl-46): (allele) WBPaper00044057
- cki-1 (Cyclin-dependent kinase inhibitor 1): (RNAi) WBPaper00026868; (RNAi) WBPaper00031094
- usp-39 (Ubiquitin carboxyl-terminal hydrolase 39): (RNAi) WBPaper00032287
- prp-8 (Pre-mRNA-splicing factor 8 homolog): (RNAi) WBPaper00032287
- nssp-65 (Activin_recp domain-containing protein): (RNAi) WBPaper00032287
- snr-6 (putative small nuclear ribonucleoprotein E): (RNAi) WBPaper00032287
- pabp-2 (RRM domain-containing protein): (RNAi) WBPaper00032287
- snu-13 (Small nuclear ribonucleoprotein associated homolog 13): (RNAi) WBPaper00032287
- let-858 (Pre-mRNA-splicing factor CWC22 homolog): (RNAi) WBPaper00032287
- lsm-6 (U6 snRNA-associated Sm-like protein LSm6): (RNAi) WBPaper00032287
- prp-21 (uncharacterized protein): (RNAi) WBPaper00032287
- snr-1 (Small nuclear ribonucleoprotein Sm D3): (RNAi) WBPaper00032287
- mtr-4 (mRNA transport homolog 4): (RNAi) WBPaper00032287
- egl-44 (TEA domain-containing protein;Transcription enhancer factor-like protein egl-44): (allele) WBPaper00044057
- ddx-23 (putative ATP-dependent RNA helicase DDX23): (RNAi) WBPaper00032287
- lin-35 (Retinoblastoma-like protein homolog lin-35): (RNAi) WBPaper00005137
- bcas-2 (Pre-mRNA-splicing factor SPF27): (RNAi) WBPaper00032287
- gen-1 (GEN1 Holliday junction resolvase homolog): (RNAi) WBPaper00032287
- rsp-2 (putative splicing factor, arginine/serine-rich 2): (RNAi) WBPaper00032287
- pab-1 (Polyadenylate-binding protein): (RNAi) WBPaper00032287
- rbpl-1 (E3 ubiquitin-protein ligase RBBP6): (RNAi) WBPaper00046178
- rnp-3 (RRM domain-containing protein): (RNAi) WBPaper00032287
- exc-7 (RRM domain-containing protein): (RNAi) WBPaper00032287
- smg-1 (Serine/threonine-protein kinase smg-1): (RNAi) WBPaper00032287
- npr-20 (Thyrotropin-releasing hormone receptor): (RNAi) WBPaper00032287
- skp-1 (mammalian SKIP (Ski interacting protein) homolog): (RNAi) WBPaper00032287
- rsp-3 (putative splicing factor, arginine/serine-rich 3): (RNAi) WBPaper00032287
- prp-17 (Pre-mRNA-processing factor 17): (RNAi) WBPaper00032287
- hrpc-1 (RRM domain-containing protein): (RNAi) WBPaper00032287
- isy-1 (Protein isy-1): (RNAi) WBPaper00032287
- uaf-2 (RNA-binding protein;Splicing factor U2AF 35 kDa subunit): (RNAi) WBPaper00032287
- plrg-1 (Pleiotropic regulator 1): (RNAi) WBPaper00032287
- mog-1 (putative pre-mRNA-splicing factor ATP-dependent RNA helicase mog-1): (RNAi) WBPaper00032287
- bud-31 (Protein BUD31 homolog): (RNAi) WBPaper00032287
- prp-38 (Pre-mRNA-splicing factor 38): (RNAi) WBPaper00032287
- gut-2 (U6 snRNA-associated Sm-like protein LSm2): (RNAi) WBPaper00032287
- lgg-3 (Ubiquitin-like protein atg-12): (RNAi) WBPaper00049105
- ruvb-1 (RuvB-like 1): (RNAi) WBPaper00032287
- cacn-1 (Splicing factor Cactin): (RNAi) WBPaper00032287
- sap-49 (Splicing factor 3B subunit 4): (RNAi) WBPaper00032287
- sftb-1 (Splicing factor 3B subunit 1 domain-containing protein): (RNAi) WBPaper00032287
- cul-1 (Cullin-1): (RNAi) WBPaper00046178
- lsm-7 (U6 snRNA-associated Sm-like protein LSm7): (RNAi) WBPaper00032287
- rsr-1 (PWI domain-containing protein): (RNAi) WBPaper00032287
- hrpa-1 (Heterogeneous nuclear ribonucleoprotein A1): (RNAi) WBPaper00032287
- snr-3 (Sm domain-containing protein;putative small nuclear ribonucleoprotein Sm D1): (RNAi) WBPaper00032287
- prp-18 (Pre-mRNA-splicing factor 18): (RNAi) WBPaper00032287
- rbm-34 (RRM domain-containing protein): (RNAi) WBPaper00032287
- prp-31 (U4/U6 small nuclear ribonucleoprotein Prp31): (RNAi) WBPaper00032287
- prp-9 (Matrin-type domain-containing protein): (RNAi) WBPaper00032287
- prp-4 (Pre-mRNA processing factor 4 (PRP4)-like domain-containing protein): (RNAi) WBPaper00032287
- C16C10.4 (putative histone deacetylase complex subunit SAP18): (RNAi) WBPaper00032287
- cbp-1 (Protein cbp-1): (RNAi) WBPaper00003050; (RNAi) WBPaper00005101
- lin-14 (Protein lin-14): (allele) WBPaper00001011
- mfap-1 (Microfibrillar-associated protein 1): (RNAi) WBPaper00032287
- mag-1 (Protein mago nashi homolog): (RNAi) WBPaper00032287
- cdc-5L (Cell division cycle 5-like protein): (RNAi) WBPaper00032287
- snr-2 (putative small nuclear ribonucleoprotein-associated protein B): (RNAi) WBPaper00032287
- eftu-2 (Tr-type G domain-containing protein): (RNAi) WBPaper00032287
- snrp-200 (U5 small nuclear ribonucleoprotein 200 kDa helicase): (RNAi) WBPaper00032287
- snrp-3 (U1 small nuclear ribonucleoprotein C): (RNAi) WBPaper00032287
- Y116A8C.50 (ncRNA): (RNAi) WBPaper00032287
- mog-5 (putative pre-mRNA-splicing factor ATP-dependent RNA helicase mog-5): (RNAi) WBPaper00032287
- rnp-4 (RNA-binding protein rnp-4): (RNAi) WBPaper00032287
- T01B7.13 (uncharacterized protein): (RNAi) WBPaper00032287
- syf-1 (Pre-mRNA-splicing factor SYF1): (RNAi) WBPaper00032287
- rbm-39 (RRM domain-containing protein): (RNAi) WBPaper00032287
- skr-1 (Skp1-related protein): (allele) WBPaper00032114; (RNAi) WBPaper00005129
- teg-4 (Splicing factor 3B subunit 3): (RNAi) WBPaper00032287
- cyn-11 (Peptidyl-prolyl cis-trans isomerase 11): (RNAi) WBPaper00032287
- rack-1 (Small ribosomal subunit protein RACK1): (RNAi) WBPaper00032287
- atg-7 (Ubiquitin-like modifier-activating enzyme ATG7): (RNAi) WBPaper00049105
- rsr-2 (SRRM2 protein homolog rsr-2): (RNAi) WBPaper00032287
- snrp-40.1 (U5 small nuclear ribonucleoprotein 40 kDa protein): (RNAi) WBPaper00032287
- R10E11.13 (ncRNA): (RNAi) WBPaper00003050
- stip-1 (Septin and tuftelin-interacting protein 1 homolog;Tuftelin interacting protein N-terminal domain-containing protein): (RNAi) WBPaper00032287
- cmd-1 (Calmodulin;EF-hand domain-containing protein): (RNAi) WBPaper00006299
- sluh-7 (Pre-mRNA-splicing factor SLU7): (RNAi) WBPaper00032287
- repo-1 (Splicing factor 3A subunit 2): (RNAi) WBPaper00032287
- sfa-1 (Branchpoint-bridging protein): (RNAi) WBPaper00032287
- rnp-2 (RRM domain-containing protein): (RNAi) WBPaper00032287
- ddx-15 (Pre-mRNA-splicing factor ATP-dependent RNA helicase ddx-15;RNA helicase): (RNAi) WBPaper00032287
- ubl-5 (Ubiquitin-like protein 5): (RNAi) WBPaper00032287
- rsp-4 (putative splicing factor, arginine/serine-rich 4): (RNAi) WBPaper00032287
- snr-4 (putative small nuclear ribonucleoprotein Sm D2): (RNAi) WBPaper00032287
- lin-23 (F-box domain-containing protein;F-box/WD repeat-containing protein lin-23): (RNAi) WBPaper00005137; (RNAi) WBPaper00046178
- syf-2 (Pre-mRNA-splicing factor syf-2): (RNAi) WBPaper00032287
- prp-19 (Pre-mRNA-processing factor 19): (RNAi) WBPaper00032287; (RNAi) WBPaper00046178
- rsp-6 (putative splicing factor, arginine/serine-rich 6): (RNAi) WBPaper00032287
- mog-4 (putative pre-mRNA-splicing factor ATP-dependent RNA helicase mog-4): (RNAi) WBPaper00032287
- snrp-40.2 (WD_REPEATS_REGION domain-containing protein): (RNAi) WBPaper00032287
- snr-7 (putative small nuclear ribonucleoprotein G): (RNAi) WBPaper00032287
- gpch-1 (G patch domain-containing protein 1 homolog): (RNAi) WBPaper00032287
